Organism: Candidozyma auris
Source: Gene Ontology annotations
Aspect: molecular function
Evidence codes: IEA electronic annotation

Genes annotated directly (1):
- B9J08_000696: contributes to, IEA

GO term: ditrans,polycis-undecaprenyl-diphosphate synthase [(2E,6E)-farnesyl-diphosphate specific] activity
Catalysis of the reaction: (2E,6E)-farnesyl diphosphate + 8 isopentenyl diphosphate = di-trans,octa-cis-undecaprenyl diphosphate + 8 diphosphate.
Identifier: GO:0008834
Synonyms: di-trans,poly-cis-decaprenylcistransferase activity; di-trans,poly-cis-undecaprenyl-diphosphate synthase activity; undecaprenyl diphosphate synthase activity
Parent terms: is a ditrans,polycis-polyprenyl diphosphate synthase [(2E,6E)-farnesyl diphosphate specific] activity
